Organism: Homo sapiens
Source: ChEA3 tissue library, muscle
Content: genes co-expressed with the factor in samples of this tissue

Co-expressed genes (300):
CYTH2, ATXN7L3, DBN1, ARMCX6, CMTM3, ITM2C, DVL3, MARCKSL1, AKT1, TCF3, ARHGAP39, SMO, PLEKHG2, TSPYL4, MACROH2A2, MEX3A, MAGED2, PRXL2B, FGD1, SMARCE1, PHC1, SLC25A6, TTYH3, ARHGEF17, RBM15B,
EXOC7, ATAT1, SMARCB1, AJUBA, HNRNPA0, TRAF4, FAM171A1, SREBF2, MEIS3P2, ARMCX2, STMN1, NCS1, GNB1, ZNF618, NINL, NAT14, MAGED1, VAV2, SPINDOC, SRC, NCKAP5L, SOX12, CPSF1, KCTD15, MAPRE1,
SPIN1, STRN4, SEPTIN9, NME4, FAM171A2, PNMA1, TGIF2, ERF, NECTIN2, PNMA8A, NISCH, SYNGAP1, CTNNA1, LLGL1, TLNRD1, NSMF, SEMA4C, RTL5, CCDC8, GPC2, VANGL2, SSBP3, PITPNA, TMEM98, ZC4H2,
ZNF513, PBX2, PRMT6, LIMD2, USP11, ISYNA1, BOK, EHD4, PLD3, SAE1, HDAC2, C5orf24, F7, FAM168B, SEPTIN2, YWHAQ, IGSF3, NRSN2, SALL2, TMEM198, VASH1, ZCCHC3, PLCG1, ZNF512B, DCAF7,
TEAD3, MED22, SLC4A2, APEX1, MDFI, PTMS, WDR6, AGRN, CRMP1, TSPAN9, CNPY3, PCDHB2, ERBB2, EIF4G2, C20orf96, NONO, GID8, HNRNPUL1, CPXM1, PLXNA1, DKKL1, SPTAN1, KHDRBS1, YWHAZ, RUSF1,
SEPHS1, CCAR2, CD276, PACS1, CCNJL, PJA1, FZD2, SDC3, TRIM28, SEPTIN5, CHD4, MTCH1, ADGRL1, COL18A1, H3-3A, TMEFF1, TET3, EFS, BCRP3, CSK, UBTD2, ZNF711, BRSK1, ARHGAP1, HAPLN4,
MAGEF1, AKIRIN1, TRIM27, ZBTB12, COQ8B, TRAF7, CTNND1, VGLL4, NT5DC2, LPAR2, UNC119, CFL1, STK36, EPHB3, XXYLT1, GNAS, SEPTIN7, SMARCA4, DDAH2, CENPVL1, RP11-141O19.1, SEPTIN8, DDR1, LRRC41, TUBB,
RAI1, YKT6, VPS37B, ASIC1, SLC22A17, PRRC2B, SPPL3, DCHS1, MYL9, IGF2BP1, BMF, ARHGAP23, NDN, KIRREL1, SUPT5H, TUSC3, GPR173, KIAA1549, DVL2, TIA1, LDB1, SLC39A7, MGAT3, HNRNPK, SLC25A39,
ILK, PYCR1, VSIG10L, GLI3, KCTD17, FUBP3, TNNT2, FOXO3B, PRR5, FSCN1, SACK1H, EZR, APP, RIC8A, SH3GL1, PRKAR1B, NIPSNAP1, MCRIP1, ATXN10, PPP4R1, CBX2, PGAP6, LRFN4, SGPL1, MAPK8IP3,
HYAL2, ZNF428, ELAVL1, WLS, PCDHB15, PYGO2, GPR107, SIX5, XPNPEP1, KCNMB4, PBX4, NLGN3, MDK, PAFAH1B3, PCDHB10, LRRC42, ADNP2, DMWD, NAP1L3, SPTBN2, AADAT, RAB15, GATAD2A, SHC2, PHF13,
NECTIN1, IGF2BP2, ZNF48, STARD3NL, NXPH2, PRMT2, B4GALNT4, ADGRB2, ILF3, NHSL3, MLLT11, GPX7, TM6SF2, DAPK1, LRRC1, PTH1R, LRRC75B, NYNRIN, MATCAP1, PCDHA11, IRF2BPL, APH1A, HGFAC, FOXP4, TMEM132A,
U2AF2, PRDM11, CSRP2, PTPRD, ARFGAP1, NUDT11, HIP1, RHOT2, FBXL19, DYNC1I2, BCL9, NUP93, CDH24, KCNF1, RNF44, RALY, PCGF2, PLPPR3, HCN3, DHX9, DTX4, SLC35D2, AL049829.1, ARMCX3, GNB3

Transcription factor: TEAD2 (TEA domain transcription factor 2)
